# N-acylsphingosine amidohydrolase activity

Organism: Aspergillus nidulans FGSC A4
Source: Gene Ontology annotations
Aspect: molecular function
Evidence codes: IBA biological aspect of ancestor; IEA electronic annotation

Catalysis of the reaction: an N-acylsphing-4-enine + H2O = a fatty acid + sphing-4-enine.

Genes annotated directly (3):
- ANIA_04245 (neutral/alkaline ceramidase): enables, IBA; IEA
- ANIA_10452 (ceramidase): enables, IBA
- ANIA_02333 (ceramidase): enables, IBA

Identifier: GO:0017040
Parent terms: is a hydrolase activity, acting on carbon-nitrogen (but not peptide) bonds, in linear amides
